Phenotype: Breast intraductal papilloma
Species: Homo sapiens
Database: Human Phenotype Ontology gene annotations
Description: Intraductal papilloma is a benign tumor found within breast ducts. The abnormal proliferation of ductal epithelial cells causes growth. A solitary intraductal papilloma is usually found centrally posterior to the nipple affecting the central duct. Multiple intraductal papillomas are located peripherally, found in any breast quadrant affecting the peripheral ducts.
Identifier: HP:6000102
Parent terms: is a Neoplasm of the breast

Genes with this phenotype in their diseases (1):
- MSH3 (mutS homolog 3): familial adenomatous polyposis 4 (OMIM:617100, 2/3)
